# T-Cell Independent B-Cell Activation

Organism: Homo sapiens
Source: Enrichr library Elsevier Pathway Collection
Set type: genes taking part in a curated pathway
Resource: http://www.transgene.ru/disease-pathways/

Genes (56):
- AICDA (activation induced cytidine deaminase)
- AKT1 (AKT serine/threonine kinase 1)
- BCL10 (BCL10 immune signaling adaptor)
- BLNK (B cell linker)
- BTK (Bruton tyrosine kinase)
- C3 (complement C3)
- CARD11 (caspase recruitment domain family member 11)
- CD14 (CD14 molecule)
- CD19 (CD19 molecule)
- CD79A (CD79a molecule)
- CD79B (CD79b molecule)
- CD81 (CD81 molecule)
- CR2 (complement C3d receptor 2)
- FCGR2B (Fc gamma receptor IIb)
- FOS (Fos proto-oncogene, AP-1 transcription factor subunit)
- INPP5D (inositol polyphosphate-5-phosphatase D)
- ITPR1 (inositol 1,4,5-trisphosphate receptor type 1)
- JUN (Jun proto-oncogene, AP-1 transcription factor subunit)
- LYN (LYN proto-oncogene, Src family tyrosine kinase)
- MALT1 (MALT1 paracaspase)
- MAP2K1 (mitogen-activated protein kinase kinase 1)
- MAP2K2 (mitogen-activated protein kinase kinase 2)
- MAP2K7 (mitogen-activated protein kinase kinase 7)
- MAP3K14 (mitogen-activated protein kinase kinase kinase 14)
- MAP3K7 (mitogen-activated protein kinase kinase kinase 7)
- MAP3K8 (mitogen-activated protein kinase kinase kinase 8)
- MAPK1 (mitogen-activated protein kinase 1)
- MAPK3 (mitogen-activated protein kinase 3)
- MAPK9 (mitogen-activated protein kinase 9)
- NFATC2 (nuclear factor of activated T cells 2)
- NFKBIA (NFKB inhibitor alpha)
- PAK1 (p21 (RAC1) activated kinase 1)
- PAX5 (paired box 5)
- PDPK1 (3-phosphoinositide dependent protein kinase 1)
- PIK3AP1 (phosphoinositide-3-kinase adaptor protein 1)
- PLCG1 (phospholipase C gamma 1)
- PLCG2 (phospholipase C gamma 2)
- PRKCB (protein kinase C beta)
- RAC1 (Rac family small GTPase 1)
- RAF1 (Raf-1 proto-oncogene, serine/threonine kinase)
- RAG1 (recombination activating 1)
- RAG2 (recombination activating 2)
- STAT5A (signal transducer and activator of transcription 5A)
- SYK (spleen associated tyrosine kinase)
- TICAM1 (TIR domain containing adaptor molecule 1)
- TICAM2 (TIR domain containing adaptor molecule 2)
- TLR4 (toll like receptor 4)
- TNFRSF13B (TNF receptor superfamily member 13B)
- TNFRSF13C (TNF receptor superfamily member 13C)
- TNFRSF17 (TNF receptor superfamily member 17)
- TNFSF13 (TNF superfamily member 13)
- TNFSF13B (TNF superfamily member 13b)
- TRAF2 (TNF receptor associated factor 2)
- TRAF3 (TNF receptor associated factor 3)
- TRAF6 (TNF receptor associated factor 6)
- VAV1 (vav guanine nucleotide exchange factor 1)
